Organism: Xenopus tropicalis
Source: Alliance of Genome Resources disease annotations
Evidence codes: IEA electronic annotation

Associated genes (13):
- nlrp3l (NACHT, LRR and PYD domains-containing protein 3 like): marker via orthology, IEA based on NLRP3 (Hsa)
- LOC100493406 (NACHT, LRR and PYD domains-containing protein 12): implicated via orthology, IEA based on NLRP1 (Hsa)
- xilr2 (Ig-like receptor 2): implicated via orthology, IEA based on KIR3DS1 (Hsa)
- pdcd1 (programmed cell death 1): marker via orthology, IEA based on PDCD1 (Hsa)
- nlrp12 (NACHT, LRR and PYD domains-containing protein 12): marker via orthology, IEA based on NLRP3 (Hsa) | implicated via orthology, IEA based on NLRP1 (Hsa)
- LOC100486737 (NACHT, LRR and PYD domains-containing protein 4): implicated via orthology, IEA based on NLRP1 (Hsa)
- LOC108644478 (NACHT, LRR and PYD domains-containing protein 14): implicated via orthology, IEA based on NLRP1 (Hsa) | marker via orthology, IEA based on NLRP3 (Hsa)
- tap1 (transporter 1, ATP-binding cassette, sub-family B (MDR/TAP)): implicated via orthology, IEA based on TAP1 (Hsa)
- cd274 (CD274 molecule): marker via orthology, IEA based on CD274 (Hsa)
- xilr1 (Ig-like receptor 1): implicated via orthology, IEA based on KIR3DS1 (Hsa)
- LOC100491706 (NACHT, LRR and PYD domains-containing protein 14): marker via orthology, IEA based on NLRP3 (Hsa) | implicated via orthology, IEA based on NLRP1 (Hsa)
- mhc2-dab (major histocompatibility complex, class II, DA beta): implicated via orthology, IEA based on HLA-DQB1 (Hsa), HLA-DRB1 (Hsa)
- foxp3 (forkhead box P3): implicated via orthology, IEA based on FOXP3 (Hsa)

Disease: recurrent respiratory papillomatosis
A respiratory system benign neoplasm that is characterized by recurrent wart-like growths on the surface of the larynx, trachea, or lungs, commonly caused by human papillomavirus types 6 and 11.
Identifier: DOID:0081463
Synonyms: congenital juvenile recurrent respiratory papillomatosis; JRRP; juvenile laryngeal papilloma; Juvenile-onset recurrent respiratory papillomatosis; Laryngeal papilloma, recurrent; Recurrent Respiratory Papillomatosis
Parent terms: is a respiratory system benign neoplasm; is a Human papillomavirus infectious disease; is a papilloma; is a Respiratory Tract Infections
